# synapse assembly involved in innervation

Organism: Mus musculus
Source: Gene Ontology annotations
Aspect: biological process
Evidence codes: IBA biological aspect of ancestor; IMP mutant phenotype

The assembly of a synapse within a target tissue in which a nerve is invading.

Genes annotated directly (2):
- Fbxo45 (F-box protein 45): acts upstream of or within, IMP (occurs in peripheral nervous system) PMID:19398581 | involved in, IBA
- Lrit3 (leucine-rich repeat, immunoglobulin-like and transmembrane domains 3): acts upstream of or within, IMP PMID:25997951

Identifier: GO:0060386
Synonyms: synapse biogenesis involved in innervation; synaptogenesis involved in innervation
Parent terms: is a synapse assembly; part of innervation
